# AMP metabolic process

Organism: Pseudomonas aeruginosa PAO1
Source: Gene Ontology annotations
Aspect: biological process
Evidence codes: IEA electronic annotation

The chemical reactions and pathways involving AMP, adenosine monophosphate.

Genes annotated directly (1):
- amn (AMP nucleosidase): involved in, IEA

Further genes annotated to more specific terms (6):
PA3516, purA, adk, PA3517, apt, purB

Identifier: GO:0046033
Synonyms: AMP metabolism
Parent terms: is a purine ribonucleotide metabolic process; is a purine ribonucleoside monophosphate metabolic process
Child terms with annotated genes: AMP biosynthetic process (7)
